Organism: Homo sapiens
Source: miEAA, miRWalk GO mature

microRNAs (74):
- hsa-miR-451a
- hsa-miR-194-5p
- hsa-miR-449a
- hsa-miR-215-5p
- hsa-miR-182-5p
- hsa-miR-296-5p
- hsa-miR-27b-3p
- hsa-let-7a-5p
- hsa-miR-144-3p
- hsa-miR-10b-5p
- hsa-miR-181d-5p
- hsa-miR-204-5p
- hsa-miR-1301-3p
- hsa-miR-23b-3p
- hsa-miR-200c-3p
- hsa-miR-30c-5p
- hsa-miR-34a-5p
- hsa-miR-29a-3p
- hsa-miR-199a-5p
- hsa-miR-181b-5p
- hsa-miR-375-3p
- hsa-miR-34b-3p
- hsa-miR-24-3p
- hsa-miR-143-3p
- hsa-miR-132-3p
- hsa-miR-429
- hsa-miR-136-5p
- hsa-miR-7-5p
- hsa-miR-326
- hsa-miR-181a-5p
- hsa-miR-24-2-5p
- hsa-miR-181c-5p
- hsa-miR-365a-3p
- hsa-miR-17-5p
- hsa-let-7f-5p
- hsa-miR-20a-5p
- hsa-miR-153-3p
- hsa-miR-96-5p
- hsa-miR-93-5p
- hsa-miR-145-5p
- hsa-miR-93-3p
- hsa-miR-29c-3p
- hsa-miR-15b-5p
- hsa-miR-615-3p
- hsa-miR-877-3p
- hsa-miR-1-3p
- hsa-miR-16-5p
- hsa-miR-3200-3p
- hsa-miR-34b-5p
- hsa-miR-183-5p
- hsa-miR-101-3p
- hsa-miR-21-5p
- hsa-miR-30a-5p
- hsa-miR-148b-3p
- hsa-miR-15a-5p
- hsa-miR-196a-5p
- hsa-miR-29b-3p
- hsa-let-7b-5p
- hsa-miR-192-5p
- hsa-miR-630
- hsa-miR-33a-5p
- hsa-miR-125b-5p
- hsa-miR-335-5p
- hsa-miR-200b-3p
- hsa-miR-320a-3p
- hsa-miR-155-5p
- hsa-miR-103a-3p
- hsa-miR-196b-5p
- hsa-miR-148a-3p
- hsa-miR-26b-5p
- hsa-miR-331-3p
- hsa-miR-129-5p
- hsa-miR-195-5p
- hsa-miR-34c-5p

microRNA set: GO0048709 oligodendrocyte differentiation
